Organism: Xenopus tropicalis
Source: Gene Ontology annotations
Aspect: molecular function
Evidence codes: IEA electronic annotation

Genes annotated directly (2):
- amy2b: enables, IEA
- amy2a: enables, IEA

GO term: amylase activity
Catalysis of the hydrolysis of amylose or an amylose derivative.
Identifier: GO:0016160
Parent terms: is a hydrolase activity, hydrolyzing O-glycosyl compounds
Child terms with annotated genes: alpha-amylase activity (2)
